Organism: Mus musculus
Source: miEAA, GO Annotations indirect mature

microRNAs (63):
- mmu-let-7b-5p
- mmu-miR-105
- mmu-miR-1187
- mmu-miR-1198-5p
- mmu-miR-124-3p
- mmu-miR-129-5p
- mmu-miR-149-5p
- mmu-miR-150-5p
- mmu-miR-15a-5p
- mmu-miR-17-5p
- mmu-miR-181a-5p
- mmu-miR-185-5p
- mmu-miR-1894-5p
- mmu-miR-1971
- mmu-miR-1981-5p
- mmu-miR-19b-3p
- mmu-miR-200a-3p
- mmu-miR-203-5p
- mmu-miR-21a-3p
- mmu-miR-223-3p
- mmu-miR-24-3p
- mmu-miR-26a-5p
- mmu-miR-291a-3p
- mmu-miR-294-3p
- mmu-miR-295-3p
- mmu-miR-297a-5p
- mmu-miR-297b-5p
- mmu-miR-297c-5p
- mmu-miR-301b-3p
- mmu-miR-302a-3p
- mmu-miR-302b-3p
- mmu-miR-302d-3p
- mmu-miR-3061-3p
- mmu-miR-3090-3p
- mmu-miR-30e-5p
- mmu-miR-3110-5p
- mmu-miR-324-3p
- mmu-miR-338-3p
- mmu-miR-340-5p
- mmu-miR-3473c
- mmu-miR-34b-5p
- mmu-miR-425-5p
- mmu-miR-434-3p
- mmu-miR-466a-5p
- mmu-miR-466d-5p
- mmu-miR-466e-5p
- mmu-miR-466i-5p
- mmu-miR-466k
- mmu-miR-466l-3p
- mmu-miR-466l-5p
- mmu-miR-466p-5p
- mmu-miR-494-3p
- mmu-miR-509-5p
- mmu-miR-5101
- mmu-miR-511-3p
- mmu-miR-5125
- mmu-miR-5127
- mmu-miR-680
- mmu-miR-690
- mmu-miR-758-3p
- mmu-miR-7a-1-3p
- mmu-miR-7a-2-3p
- mmu-miR-9-5p

microRNA set: synaptic vesicle transport (GO:0048489)
